# FLT4 (fms related receptor tyrosine kinase 4)

Organism: Homo sapiens
Source: PTMsigDB
Category: kinase substrate sites from in vitro kinase-to-phosphosite screens

Substrates and sites (49):
- ACP1 (acid phosphatase 1): Y132
- ADD3 (adducin 3): Y389
- ANP32A (acidic nuclear phosphoprotein 32 family member A): Y148
- BROX (BRO1 domain and CAAX motif containing): Y299
- CAP1 (cyclase associated actin cytoskeleton regulatory protein 1): Y43
- CAST (calpastatin): Y701
- CCDC124 (coiled-coil domain containing 124): Y38
- CDC5L (cell division cycle 5 like): Y511
- CDK13 (cyclin dependent kinase 13): Y399
- CEP170 (centrosomal protein 170): Y532
- CHMP5 (charged multivesicular body protein 5): Y94
- CTNND1 (catenin delta 1): Y865
- DLG1 (discs large MAGUK scaffold protein 1): Y709
- EGFR (epidermal growth factor receptor): Y1172
- EML4 (EMAP like 4): Y226
- FLNA (filamin A): Y1308
- GADD45GIP1 (GADD45G interacting protein 1): Y166
- HNRNPF (heterogeneous nuclear ribonucleoprotein F): Y246
- HNRNPLL (heterogeneous nuclear ribonucleoprotein L like): Y34
- HSPB1 (heat shock protein family B (small) member 1): Y23
- INPPL1 (inositol polyphosphate phosphatase like 1): Y190
- KATNB1 (katanin regulatory subunit B1): Y382
- KRI1 (KRI1 homolog): Y227
- LMNA (lamin A/C): Y45
- LTV1 (LTV1 ribosome biogenesis factor): Y301
- MED1 (mediator complex subunit 1): Y1476
- NIBAN1 (niban apoptosis regulator 1): Y132
- NUCLEOLIN (nucleolin multifunctional protein): Y462
- PARD3 (par-3 family cell polarity regulator): Y1043
- PAWR (pro-apoptotic WT1 regulator): Y177
- PLEKHA5 (pleckstrin homology domain containing A5): Y328
- POLR2B (RNA polymerase II subunit B): Y845
- PPP1R2 (protein phosphatase 1 regulatory inhibitor subunit 2): Y56
- PSMC1 (proteasome 26S subunit, ATPase 1): Y439
- RBM22 (RNA binding motif protein 22): Y67
- RNPS1 (RNA binding protein with serine rich domain 1): Y168
- RPL27 (ribosomal protein L27): Y49
- RPSA (ribosomal protein SA): Y156
- S100A11 (S100 calcium binding protein A11): Y32
- SLC4A2 (solute carrier family 4 member 2): Y59
- SNAP29 (synaptosome associated protein 29): Y44
- SND1 (staphylococcal nuclease and tudor domain containing 1): Y908
- SNRNP70 (small nuclear ribonucleoprotein U1 subunit 70): Y146
- SPTBN1 (spectrin beta, non-erythrocytic 1): Y493
- SUGT1 (SGT1 assembly cochaperone of MIS12 kinetochore complex): Y251
- TTC4 (tetratricopeptide repeat domain 4): Y129
- UPF1 (UPF1 RNA helicase and ATPase): Y1107
- WARS1 (tryptophanyl-tRNA synthetase 1): Y316
- YTHDF2 (YTH N6-methyladenosine RNA binding protein F2): Y560
